activation of protein kinase activity
Homo sapiens, Harmonizome dataset GO Biological Process Annotations 2015

Any process that initiates the activity of an inactive protein kinase. (Gene Ontology, GO_0032147)

Link: http://amigo.geneontology.org/amigo/term/GO:0032147
Set type: biological process

Genes (261):
ACVR2B, ADAM8, ADAM9, ADCY1, ADCY2, ADCY3, ADCY4, ADCY5, ADCY6, ADCY7, ADCY8, ADCY9, ADORA1, ADORA2B, ADRA2A, ADRA2B, ADRA2C, ADRB2, AGT, ALK, ANG, ANGPT1, ANGPT4, AVPI1, AXIN1,
BIRC7, BMP2, BMP4, BRAF, C1QTNF2, C5, C5AR1, CAB39, CALCA, CARD10, CARD14, CARTPT, CCDC88A, CCL19, CD74, CD81, CDK1, CHI3L1, CHRNA3, CLSPN, COPS8, CRIPTO, CRK, CRKL, CSPG4,
CXCR4, DAB2, DAB2IP, DAXX, DBNL, DLG1, DRD2, DRD4, DYNAP, ECT2, EFNA1, EGF, EGFR, EIF2AK2, EMP2, EPGN, ERCC6, EREG, ERP29, F2R, FCER1A, FGF10, FGF2, FPR1, FRS2,
GAB1, GADD45A, GADD45B, GADD45G, GAS6, GHR, GHRL, GNAI2, GNG3, GREM1, GRM1, GRM4, GRM5, HACD3, HGF, HRAS, IKBKG, IL1B, INS, INSR, IQGAP3, IRAK1, IRAK2, ITGA1, ITGB1BP1,
ITGB3, JAK2, KIDINS220, KIF14, KISS1R, KIT, KRAS, LAMTOR2, LPAR1, LPAR2, LPAR3, LRRK2, MADD, MALT1, MAP2K1, MAP2K2, MAP2K3, MAP2K4, MAP2K5, MAP2K6, MAP2K7, MAP3K1, MAP3K10, MAP3K11, MAP3K12,
MAP3K13, MAP3K14, MAP3K15, MAP3K19, MAP3K2, MAP3K20, MAP3K21, MAP3K3, MAP3K4, MAP3K5, MAP3K6, MAP3K7, MAP3K8, MAP3K9, MAP4K1, MAP4K2, MAP4K5, MAPK1, MAPK10, MAPK11, MAPK14, MAPK3, MAPK8IP3, MAPKAPK2, MAPKAPK3,
MAPKAPK5, MARK2, MAS1, MDFI, MDFIC, MET, MOS, MT3, MUC20, MUL1, NEK1, NGF, NOD1, NOD2, NRAS, NRG1, NRG3, NRK, NTF3, NTRK1, NTRK3, P2RX7, PAK3, PARK7, PDE6G,
PDE6H, PDGFB, PDGFC, PDPK1, PIK3CB, PILRB, PINK1, PKN1, PLA2G1B, PLCE1, PLCG1, PPP2R3C, PRKAA1, PRKACA, PRKACB, PRKACG, PRKAR1A, PRKAR1B, PRKAR2A, PRKAR2B, PRKCZ, PRLR, PROK1, PROK2, PSEN1,
PTK2B, PTPN11, PXN, RAF1, RAP1A, RAPGEF1, RIPK1, RIPK2, RIPK3, RPS27A, S1PR2, SAA1, SBK2, SHC1, SHC2, SLC11A1, SOD1, SPAG9, SRC, STK11, STRADA, STRADB, SYK, TAB1, TAB2,
TAB3, TAOK1, TAOK2, TAOK3, TGFA, TGFB2, TGFB3, TGFBR1, TGFBR2, THBS1, TLR3, TLR4, TLR6, TNF, TNFRSF10A, TNFRSF10B, TNFSF11, TNFSF15, TNIK, TOM1L1, TP73, TPX2, TRAF2, TRAF4, TRAF6,
TRAF7, TXN, UBA52, UBB, UBC, UCN, VEGFA, WNT5A, WNT7B, YWHAB, ZFP91
